phosphatidylserine floppase activity
Schizosaccharomyces pombe, Gene Ontology annotations

Catalysis of the movement of phosphatidylserine from the cytosolic to the exoplasmic leaflet of a membrane, using energy from the hydrolysis of ATP.

Identifier: GO:0090556
Synonyms: phosphatidylserine floppase activity (cytosolic to exoplasmic leaflet)
Parent terms: is a floppase activity
Aspect: molecular function
Evidence codes: IEA electronic annotation; ISS sequence or structural similarity

Genes annotated directly: enables, ISS; IEA (4):
dnf2 neo1 SPOM_SPAC4F10.16C SPOM_SPBC887.12
